Organism: Homo sapiens
Source: ChEA3 tissue library, colon
Content: genes co-expressed with the factor in samples of this tissue

Co-expressed genes (300):
PLEKHO1, ZNF25, IRAG1, NEXN, FERMT2, SH3BGRL, GYG1, ATP2B4, NIBAN1, OGFRL1, MTURN, MSRB3, CPED1, GPRASP1, RBMS1, RBPMS, MICU3, TLN1, ILK, TSPYL5, PALLD, FHL1, FNBP1, MYOCD, GUCY1B1,
ZNF671, TSPAN2, PRICKLE2, HLF, CHRM2, APBB1, CFL2, CCDC69, PLN, ACTA2, ZEB1, ZBTB4, SNX18, PGM5, SHISAL1, HSPB8, PBX3, ANXA6, LMO3, AKT3, ZCCHC24, RHOQ, ITPKB, PLPP7, SPART,
DENND5A, PPP3CC, LMOD1, CRTC3, DIXDC1, DOCK11, CLMP, KANK2, MEIS1, POPDC1, MAB21L2, CDC42EP3, RASSF2, ANGPTL1, KCNMA1, ITGA1, SYNM, TPM2, STAT5B, ADARB1, TMOD1, SORBS1, MASP1, CASQ2, DDR2,
DPYD, PDZRN4, JCAD, MYL9, MYLK, RNF150, CLIP4, PPP1R12B, NECAB1, SVIL, CACNA2D1, MAMDC2, CBX7, REEP1, ZNF438, MXRA7, STON1, FBXO32, SMYD1, TMEM35A, CSGALNACT2, ZNF853, ATP1A2, AMOTL1, ARMCX1,
PBXIP1, HAND2, DPYSL3, GNG2, LRCH2, TSHZ3, KIAA0408, TBC1D1, ANTXR2, PLEKHO2, NR3C1, PARVA, CAP2, AC013461.1, PDLIM3, GFRA1, PDZRN3, RAB23, HACD4, CACNA1C, RGS2, MARCHF2, NHSL2, SEPTIN6, CELF2,
IQSEC1, RP11-686D22.3, PPP1R18, NPTX1, EPHA7, CSRP1, RFLNB, C1QTNF7, JAM3, ACTG2, PACS1, TNS1, SPARCL1, DNAAF9, CAB39L, SAXO6, EHD3, GLIPR2, PHF21A, PRKG1, MRGPRF, MAP3K3, EID1, RASA3, TRBV26OR9-2,
TAGLN, DSTN, ATP10A, FAT4, LBH, TXNIP, PPP1R12A, SCN7A, TNFSF12, MPDZ, MORN5, DENND3, SORBS2, TGFB1I1, ZBTB47, DUSP22, GABARAPL1, MGP, GNB4, PRUNE2, EMP3, PRKCB, CLEC2B, FSTL1, TCEAL2,
CLIP3, PKD2, DTX3, FILIP1, CPXM2, POPDC2, STARD13, ATP8B2, PEG3, TLE4, CCBE1, PGR, ARHGAP6, CSPG4, RIMKLB, KLF7, ZYX, BNC2, STX2, MBNL1, ASB5, ZNF831, ZNF134, SGCE, RUSC2,
KRABD3, ADAMTSL4, ITPR1, WIPF1, RAB31, KCNA5, SSPN, GAS7, SRF, HLX, ZNF354C, PPM1M, RNF38, FYCO1, GYPC, RTL3, HCFC2, IDS, LIX1L, FLNC, KLHL5, RASSF3, COPZ2, ZNF304, PRDM6,
FRY, FBXO30, CHL1, BMERB1, EML1, CRTAP, LRRK2, EFEMP2, TECPR2, CALCOCO1, VCL, TGFBR3, ARHGEF6, CLIC4, NLRP1, RASSF8, CDK14, TPM1, KLHL22, AMIGO1, CMTM3, PDLIM7, LIMS2, FAM231D, TACR2,
ATP10D, NBPF8, EPM2A, PRNP, PHOX2B, SLC8A1, METTL24, SPEG, MITF, DCHS1, PCDHB15, CERKL, ATP6V1G2, FGFR1, SGCB, CLEC12B, MAL, RP11-281O15.7, APBB1IP, MRAS, RCBTB2, IFI16, PTPRM, CEP85L, GIT2,
WWC3, COL6A1, FBXL5, RP11-798K23.5, BASP1, GUCY1A1, GFOD3P, ANK2, PLPPR2, DEGS1, QKI, IGFBP7, TMEM71, SMTN, AIDA, FAM13B, MYADM, MTCL1, NAP1L5, MEF2A, CD99L2, CALHM2, ST3GAL5, RIN3, SAMD4A

Transcription factor: JAZF1 (JAZF zinc finger 1)
